Organism: Homo sapiens
Source: MSigDB 2026.2.Hs, Human Phenotype Ontology

Members (508):
AAAS, AARS1, ABCB6, ABCC9, ABCD1, ACD, ACP5, ACTB, ADAR, ADH5, AEBP1, AIP, AIRE, AKT1, ALAS2, ALG3, ALK, ANAPC1, ANKLE2, ANTXR1, ANTXR2, AP3B1, AP3D1, APC, APC2,
ARL6IP6, ARVCF, ATM, ATP10A, ATP2A2, ATP6V1B2, ATP7A, ATRX, B4GALT7, BANF1, BAP1, BLM, BLOC1S3, BLOC1S5, BLOC1S6, BMP2, BMP6, BPTF, BRAF, BRCA1, BRCA2, BRIP1, BTK, BTNL2, BUB1,
BUB1B, BUB3, C1R, C1S, CACHD1, CACNA1F, CAPRIN1, CARD14, CARS1, CASR, CAT, CAV1, CBL, CBLB, CBS, CCN2, CCR6, CD28, CD4, CDH23, CDH3, CDK4, CDKN1B, CDKN1C, CDKN2A,
CDKN2B, CEP57, CHD8, CHN1, CIB1, CLCN7, CLTRN, COL17A1, COL3A1, COL7A1, COMT, COPB1, COX7B, CPOX, CREBBP, CRIPT, CRNKL1, CSTA, CTC1, CTLA4, CTNNBL1, CTNS, CTSC, CWC27, CXCR4,
CYBA, CYBB, CYBC1, CYP11A1, CYP11B1, DBR1, DCLRE1C, DCPS, DCT, DDB2, DDX11, DDX3X, DHX30, DKC1, DNAJC21, DNASE1L3, DONSON, DOT1L, DPP9, DST, DSTYK, DTNBP1, DUOX2, EBP, EDA,
EDAR, EDARADD, EDN3, EDNRB, EMC1, EP300, EPG5, ERCC1, ERCC2, ERCC3, ERCC4, ERCC5, ERCC6, ERCC8, ESCO2, FAAP100, FANCA, FANCB, FANCC, FANCD2, FANCE, FANCF, FANCG, FANCI, FANCL,
FANCM, FAS, FBN1, FERMT1, FGFR1, FGFR2, FGFR3, FLNA, FOXD3, GALC, GATA1, GBA1, GINS3, GJA1, GJB3, GJB4, GJB6, GLB1, GMPPA, GNA11, GNAQ, GNAS, GNB2, GNPTAB, GP1BB,
GPNMB, GPR101, GPR143, GTF2E2, GTF2H4, GTF2H5, H4C5, HAMP, HBB, HCCS, HEPACAM, HERC2, HFE, HGD, HIRA, HJV, HLA-DRB1, HMGA2, HPGD, HPS1, HPS3, HPS4, HPS5, HPS6, HR,
HRAS, HSD3B2, IDUA, IFNG, IGF1, IGF2, IKBKG, IKZF2, IL12A, IL12RB1, IL6, IL7, INSR, IRF1, IRF4, IRF5, ITGB4, JAK3, JMJD1C, KAT6A, KCNH1, KCNN3, KDF1, KDM5C, KDM6A,
KDM6B, KDSR, KIAA0319L, KIF15, KIF1B, KIT, KITLG, KLHL24, KMT2D, KNSTRN, KRAS, KRT14, KRT5, LAMA3, LAMB3, LAMC2, LAMTOR2, LBR, LEF1, LEMD3, LIFR, LIPE, LMNA, LRBA, LRMDA,
LRP6, LRRC7, LTV1, LYST, LZTR1, MAD2L2, MAFB, MAGEL2, MAN1B1, MAP2K1, MAP2K2, MAPK1, MAPRE2, MAX, MC1R, MC2R, MCM4, MDGA2, MED12, MEN1, MGMT, MITF, MKRN3, MLH1, MLPH,
MMEL1, MMP2, MPLKIP, MPV17, MRAP, MSH2, MSH6, MT-CO1, MT-CO2, MT-CO3, MT-ND1, MT-ND4, MT-ND5, MT-ND6, MT-TF, MT-TH, MT-TL1, MT-TQ, MT-TS1, MT-TS2, MT-TW, MTOR, MYO5A, NAV3, NBN,
NCF1, NCF2, NCF4, NDC1, NDN, NDUFB11, NF1, NF2, NFKB2, NHP2, NLRP1, NNT, NOD2, NOP10, NOTCH3, NPAP1, NPM1, NR0B1, NR3C1, NRAS, NSD1, OCA2, OCRL, OSBPL2, PAH,
PALB2, PANK2, PARN, PAX3, PAX6, PCNT, PCSK1, PDE11A, PDGFRA, PDGFRB, PHIP, PIDD1, PIGA, PIGN, PIK3CA, PIK3CD, PLAG1, PLCG2, PLEC, PLXND1, PMS2, POFUT1, POGLUT1, POGZ, POLA1,
POLE, POLH, POMC, PORCN, POT1, POU2AF1, PPOX, PPP1CB, PPP2R5C, PRKAR1A, PROC, PROS1, PSAP, PSENEN, PSMB8, PTBP1, PTEN, PTPN11, PTPN22, PWAR1, PWRN1, RAB27A, RAD51, RAD51C, RAF1,
RBBP8, RBM28, RECQL4, RERE, RET, REV3L, RFWD3, RFX7, RIT1, RNF113A, RNU6ATAC, RPA1, RPS27, RREB1, RTEL1, SALL4, SASH1, SDHA, SDHB, SDHC, SEC23A, SEC24C, SET, SGPL1, SH3PXD2B,
SHOC2, SIM1, SKIC2, SKIC3, SLC17A5, SLC24A5, SLC27A4, SLC29A3, SLC35A2, SLC40A1, SLC45A2, SLC6A19, SLC9A1, SLCO1B1, SLCO1B3, SLF2, SLX4, SMARCA2, SMARCAD1, SMARCAL1, SMG8, SMO, SMS, SNAI2, SNORD115-1,
SNORD116-1, SNRPN, SOX10, SOX18, SOX5, SPIB, SPINK5, SPRED1, SPTBN1, SRD5A3, ST3GAL5, STAR, STEAP3, STK11, SVBP, TAF4, TARS1, TBX1, TCF4, TERC, TERF2IP, TERT, TFE3, TFR2, TGM5,
TINF2, TMC6, TMC8, TMEM127, TNFRSF1A, TNFRSF1B, TNFSF15, TNPO3, TOE1, TOMM7, TOP3A, TP53, TP53RK, TP63, TRAC, TRAF6, TRAPPC11, TRIP13, TRPM1, TSC1, TSC2, TUBB, TUBGCP6, TWIST2, TXNRD2,
TYMS, TYR, TYRP1, UBAP2L, UBE2A, UBE2T, UBE3A, UBR1, UBR5, UFD1, UROD, UROS, USB1, USP48, USP8, USP9X, UVSSA, VHL, VPS13B, WASF1, WBP11, WDR11, WDR73, WRAP53, XPA,
XPC, XRCC2, YWHAZ, ZEB2, ZFX, ZMPSTE24, ZNF699, ZPR1

Gene list: HP_ABNORMAL_SKIN_PIGMENTATION
Abnormal skin pigmentation. An abnormality of the pigmentation of the skin. [https://orcid.org/0000-0002-0736-9199]
Exact source: HP:0001000
